# protein O-linked glycosylation via mannose

Organism: Xenopus laevis
Source: Gene Ontology annotations
Aspect: biological process
Evidence codes: IEA electronic annotation; ISS sequence or structural similarity

A glycoprotein biosynthetic process starting with the covalent linkage of a mannose via an alpha-glycosidic bond to the oxygen atom of a serine or threonine side chain in a protein, which can be further elongated with the sequential addition of sugar units resulting in the formation of a protein O-linked glycan.

Genes annotated directly (7):
- large1.L (LARGE xylosyl- and glucuronyltransferase 1 L homeolog): acts upstream of or within, IEA
- tmtc2.S (transmembrane and tetratricopeptide repeat containing 2 S homeolog): acts upstream of or within, ISS
- rxylt1.S (ribitol xylosyltransferase 1 S homeolog): acts upstream of or within, IEA
- large2.L (LARGE xylosyl- and glucuronyltransferase 2 L homeolog): acts upstream of or within, ISS; IEA
- dpm1.S (dolichyl-phosphate mannosyltransferase polypeptide 1, catalytic subunit S homeolog): acts upstream of or within, ISS
- large2.S (LARGE xylosyl- and glucuronyltransferase 2 S homeolog): acts upstream of or within, ISS; IEA
- pomgnt2.L (protein O-linked mannose N-acetylglucosaminyltransferase 2 (beta 1,4-) L homeolog): acts upstream of or within, ISS

Identifier: GO:0035269
Synonyms: protein amino acid O-linked mannosylation
Parent terms: is a protein O-linked glycosylation
